Organism: Arabidopsis thaliana
Source: Gene Ontology annotations
Aspect: cellular component
Evidence codes: IBA biological aspect of ancestor; IDA direct assay; IEA electronic annotation; TAS traceable author statement

Genes annotated directly (2):
- LTA3 (Dihydrolipoamide acetyltransferase, long form protein): part of, IDA PMID:14764908; IEA; IBA
- PDH-E1 BETA: part of, TAS PMID:9393637

Genes annotated directly: part of, IBA (4):
E1 ALPHA, IAR4, MAB1, PDH-E1 ALPHA

Genes annotated directly: part of, IEA (4):
- AT3G13930 (Dihydrolipoamide acetyltransferase, long form protein)
- AT1G54220 (Dihydrolipoamide acetyltransferase, long form protein)
- EMB3003 (2-oxoacid dehydrogenases acyltransferase family protein)
- LTA2 (2-oxoacid dehydrogenases acyltransferase family protein)

GO term: pyruvate dehydrogenase complex
A multi-enzyme complex that catalyzes the oxidative decarboxylation of pyruvate to form acetyl-CoA. The complex comprises multiple copies of three enzymes referred to as E1, E2 and E3: pyruvate dehydrogenase (E1, which may be a homodimer or a heterotetramer of two alpha and two beta subunits, depending on species), dihydrolipoamide S-acetyltransferase (E2), and dihydrolipoamide dehydrogenase (E3). Additional proteins may also be present.
Identifier: GO:0045254
Synonyms: pyruvate dehydrogenase complex (lipoamide)
Parent terms: is a alpha-ketoacid dehydrogenase complex; is a acetyltransferase complex
